# PMC2784807__F5

Organism: Homo sapiens
Source: Harmonizome dataset PFOCR Pathway Figure Associations 2024
Set type: pathway
Association: protein-pathway associations extracted from figures in published literature
Measurement: association by literature curation

Ingenuity Pathway Analysis® network depicting relationships among genes involved in immune and metabolic responses due to IMI with Streptococcus uberis (Pathway Figure Optical Character Recognition, )

Genes (13):
- LPIN1 (lipin 1)
- CD36 (CD36 molecule (CD36 blood group))
- LPL (lipoprotein lipase)
- SELP (selectin P)
- SOD1 (superoxide dismutase 1)
- BCL3 (BCL3 transcription coactivator)
- SCD (stearoyl-CoA desaturase)
- FOS (Fos proto-oncogene, AP-1 transcription factor subunit)
- CD14 (CD14 molecule)
- PLAUR (plasminogen activator, urokinase receptor)
- PLAU (plasminogen activator, urokinase)
- GPAM (glycerol-3-phosphate acyltransferase, mitochondrial)
- LTF (lactotransferrin)

Study: PMC2784807
Link: https://pfocr.wikipathways.org/figures/PMC2784807__F5.html
